PMC10363146-41598 2023 38681 MOESM1 ESM.pdf-449-FLI1 FLI1
Homo sapiens, Enrichr library Rummagene transcription factors

Study: PMC10363146
Set type: gene sets mined from supplementary tables of open-access papers
Resource: https://rummagene.com/

Genes (23):
FGF7, ZMYND15, IL7, LMNA, TCL1A, RCSD1, NDN, AOAH, LST1, ASAP1, GNB4, SGCA, ZFP36, SLC9A5, LAPTM5, RTBDN, KCTD11, ADARB1, CSF3, DENND5A, CBFA2T3, WASF1, CACNB3
